GO term: 1-phosphatidyl-1D-myo-inositol 4,5-bisphosphate biosynthetic process
Species: Homo sapiens
Database: Gene Ontology annotations
Description: The chemical reactions and pathways resulting in the formation of 1-phosphatidyl-1D-myo-inositol 4,5-bisphosphate.
Identifier: GO:1902635
Synonyms: 1-phosphatidyl-1D-myo-inositol 4,5-bisphosphate anabolism; 1-phosphatidyl-1D-myo-inositol 4,5-bisphosphate biosynthesis; 1-phosphatidyl-1D-myo-inositol 4,5-bisphosphate formation; 1-phosphatidyl-1D-myo-inositol 4,5-bisphosphate synthesis; phosphatidylinositol-4,5-bisphosphate biosynthesis; PtdIns(4,5)P(2) biosynthesis
Parent terms: is a phosphatidylinositol phosphate biosynthetic process; is a 1-phosphatidyl-1D-myo-inositol 4,5-bisphosphate metabolic process
Aspect: biological process
Evidence codes: IDA direct assay; IEA electronic annotation

Genes annotated directly (5):
- PIP4K2A (phosphatidylinositol-5-phosphate 4-kinase type 2 alpha): involved in, IDA PMID:26774281; IEA
- PIP4K2B (phosphatidylinositol-5-phosphate 4-kinase type 2 beta): involved in, IDA PMID:26774281; IEA
- PIP4K2C (phosphatidylinositol-5-phosphate 4-kinase type 2 gamma): involved in, IDA PMID:26774281; IEA
- PITPNC1 (phosphatidylinositol transfer protein cytoplasmic 1): involved in, IDA (part of phospholipid transport) PMID:22822086
- PITPNM2 (phosphatidylinositol transfer protein membrane associated 2): involved in, IDA (part of positive regulation of phospholipid transport) PMID:25887399
